Organism: Homo sapiens
Source: Enrichr library Transcription Factor PPIs
Set type: proteins that physically interact with the named protein or belong to its complex

Genes (338):
NEDD4, MBD3, LIG3, SMARCA4, TCERG1, LIMS1, KPNA3, RPS25, TFAP2A, ARID1A, TAOK1, RPS19, KLF4, PKM, EZH2, CETN2, ETF1, CMAS, PML, TTF2, FLNB, ESRRB, UPF1, TUBB4A, TOX4,
LAMB1, ATP1A1, UBA2, SF3A3, TCOF1, ILF2, DNMT3L, ASF1A, GLI2, RPL22, HELZ, EIF5B, H4C16, RPA1, RIF1, DNAJA2, KRT1, TRRAP, HELLS, APLP2, MSH6, DBT, HDGF, SUDS3, CAPNS1,
UBAP2L, CDC20, ESRRG, NUP93, SMAD3, HK2, VRK1, SCAF8, CDK1, DYNC1H1, ORC2, PARP1, RPN1, MDC1, PURB, DNAJC13, KRT10, CUL4B, BPTF, PPP1R10, WDR5, FOXP4, ACTR3, SOX10, PHC1,
FOXD3, CHD3, PSMB6, SAE1, RTN4, H1-2, TAF1, TPR, XRCC6, MNAT1, NCOR2, MTA1, LRRC47, SMARCB1, RAI14, ASH2L, RNF2, CTBP1, SEPTIN2, RPL24, OTX2, WWP2, GATAD2A, ZNF143, ACTG1,
H1-6, RPS23, NID2, GTF2E1, MCM5, PPP2R1A, EP400, NR0B1, WDR33, BRWD1, CTBP2, CNN2, SMARCA2, RFC4, CDC73, PRP4K, RPA3, DPF2, ZNF281, PPP1CA, TOP2B, RCOR2, ZMYM2, SMC1A, PRRC2B,
TOX2, SUPT16H, FRG1, KLF5, TMPO, HDAC1, XPC, EWSR1, MTA3, RAD21, IDH3G, UBP1, SYMPK, PHF3, CCT3, KRT14, TFCP2L1, ZIC2, CNOT1, ZBTB43, CPSF1, TFEB, PPP1CC, LAMA1, SETDB1,
GIGYF2, DNAJA1, SERPINH1, TRIM33, CKAP5, CALU, P4HA1, NUDC, HNRNPAB, PAK4, L1TD1, NFYC, KIF11, ZBTB10, LRRC40, MLLT10, NR2F2, BRD4, H2BC26, CSNK2A1, SMARCC2, H4C2, BZW2, GATAD2B, H3C6,
WARS1, SALL1, MATR3, SMARCC1, AFDN, TFE3, FKBP7, SMARCE1, RBBP5, DDB1, ACTA1, KDM1A, ILF3, NUMA1, ZNF513, SF3A2, HNRNPK, SOX8, AKAP8, CNN3, SHOC2, ZFP42, AP2M1, RPL31, RPL29,
EEF1A1, CHD1, SMCHD1, COPB1, MGA, CCT2, RBBP7, GAPDH, HDAC2, KAT7, RBM14, AHNAK, UBE2I, EEF2, IDH3B, TRIM28, ANXA2, PURA, ARID3B, RYBP, CUBN, RFC1, SRSF3, TOP2A, ANKRD17,
CAD, DDX47, OGT, PSPC1, JADE1, RFC5, SALL3, ETS2, GFAP, RAD23B, RBPJ, RFX2, GCN1, LAMC1, ACTL6A, RESF1, MITF, GNB1, NACC1, INO80, PPP1CB, ELAVL1, EMD, PSMD10, DDX4,
SIRT6, KRT2, ZCCHC8, TUBA1A, SAP30BP, PLK1, SLC8A1, AR, AMOTL2, HMGB2, KRT19, HSPD1, MTA2, WAPL, CCT7, CPSF6, PPIA, TET1, NFRKB, SRP68, SND1, AGR2, NANOG, ATXN10, SALL4,
HSPG2, DHX9, RPL30, NONO, HCFC1, HNRNPU, CPSF2, GTF2I, UBC, CCT4, HIRA, ZFHX3, EHMT2, PBRM1, FEN1, LEO1, XRCC1, SOX2, ITCH, NUCLEOLIN, CREB1, TDH, YBX1, ZBTB2, CTNNB1,
PAF1, TRA2B, ILK, SOX15, RPN2, FUBP3, BRD3, SSRP1, KRT9, HMGB1, PCBP2, ACIN1, UBN2, TRIM24, SP1, CABIN1, PTBP2, TCP1, ATF2, CHD5, FLNA, KPNA2, CCT5, RBM17, CHD4,
TUT4, XRCC5, NACA, SMARCA5, SAP130, COL18A1, MSH2, HNRNPL, TBP, JMJD1C, EHD4, SUMO1, HADHA

Gene set: POU5F1
